Relations of Homo sapiens EYS in curated interaction databases, through Pathway Commons

EYS interacts with EGFR (BioGRID) [PMID 28065597]; PRKN (BioGRID) [PMID 35256949].